Phenotype: Phalangeal dislocation
Species: Homo sapiens
Database: Human Phenotype Ontology gene annotations
Identifier: HP:0006243
Parent terms: is a Joint dislocation; is a Abnormal finger phalanx morphology

Genes with this phenotype in their diseases (7):
- CANT1 (calcium activated nucleotidase 1): Desbuquois dysplasia 1 (OMIM:251450)
- COL5A1 (collagen type V alpha 1 chain): Classical Ehlers-Danlos syndrome (ORPHA:287, occasional)
- COL1A1 (collagen type I alpha 1 chain): Classical Ehlers-Danlos syndrome (ORPHA:287, occasional)
- COL5A2 (collagen type V alpha 2 chain): Classical Ehlers-Danlos syndrome (ORPHA:287, occasional)
- B3GALT6 (beta-1,3-galactosyltransferase 6): B3GALT6-related spondylodysplastic Ehlers-Danlos syndrome (ORPHA:536467, frequent)
- AEBP1 (AE binding protein 1): Classical-like Ehlers-Danlos syndrome type 2 (ORPHA:536532, occasional)
- B4GALT7 (beta-1,4-galactosyltransferase 7): Ehlers-Danlos syndrome, spondylodysplastic type, 1 (OMIM:130070, occasional)
